Organism: Rattus norvegicus
Source: Rat Genome Database, Mammalian Phenotype annotations

Genes whose perturbation gives this phenotype (2):
- Egfr (epidermal growth factor receptor): PMID:11796513
- Inha (inhibin subunit alpha): PMID:15359127

Further genes annotated to more specific terms (1):
- Esr2 (estrogen receptor 2)

Phenotype: abnormal estrous cycle
failure of progression or aberrant timing of the regular female reproductive cycle of non-primate placental mammals that is under hormonal control and includes a period of heat (mating receptivity), followed by ovulation and complex changes in the reproductive tract, followed by reabsorption of the endometrium if pregnancy does not occur
Identifier: MP:0001927
Synonyms: abnormal estrus cycle; abnormal oestrous cycle
Parent terms: is a abnormal ovulation cycle
Child terms with annotated genes: abnormal proestrus (1)
